# glioma

Organism: Homo sapiens
Source: Harmonizome dataset Phosphosite Textmining Biological Term Annotations
Set type: biological term
Association: protein-biological term associations by occurrence of biological term in abstracts of publications describing phosphosite on protein
Measurement: association by text-mining

A primary or metastatic malignant neoplasm involving the brain or spinal cord. Representative examples include anaplastic astrocytoma, glioblastoma, anaplastic (malignant) meningioma, lymphoma, and metastatic carcinoma from another anatomic site.. Benign and malignant central nervous system neoplasms derived from glial cells (i.e., astrocytes, oligodendrocytes, and ependymocytes). Astrocytes may give rise to astrocytomas ( ASTROCYTOMA) or glioblastoma multiforme (see GLIOBLASTOMA). Oligodendrocytes give rise to oligodendrogliomas ( OLIGODENDROGLIOMA) and ependymocytes may undergo transformation to become EPENDYMOMA; CHOROID PLEXUS NEOPLASMS; or colloid cysts of the third ventricle (MeSH). (Experimental Factor Ontology, EFO_0000326)

Genes (79):
- ACACA (acetyl-CoA carboxylase alpha)
- ADAM22 (ADAM metallopeptidase domain 22)
- AKT1 (AKT serine/threonine kinase 1)
- AKT1S1 (AKT1 substrate 1)
- APLP1 (amyloid beta precursor like protein 1)
- APLP2 (amyloid beta precursor like protein 2)
- APP (amyloid beta precursor protein)
- AQP4 (aquaporin 4)
- ASIC1 (acid sensing ion channel subunit 1)
- ATM (ATM serine/threonine kinase)
- BAD (BCL2 associated agonist of cell death)
- BCAR1 (BCAR1 scaffold protein, Cas family member)
- CDK1 (cyclin dependent kinase 1)
- CDK2 (cyclin dependent kinase 2)
- CDK7 (cyclin dependent kinase 7)
- CDKN1A (cyclin dependent kinase inhibitor 1A)
- CREB1 (cAMP responsive element binding protein 1)
- CRYAB (crystallin alpha B)
- CSNK2A1 (casein kinase 2 alpha 1)
- CTNNA1 (catenin alpha 1)
- CTNNB1 (catenin beta 1)
- CUL5 (cullin 5)
- DAXX (death domain associated protein)
- DDX5 (DEAD-box helicase 5)
- DOCK1 (dedicator of cytokinesis 1)
- EGFR (epidermal growth factor receptor)
- EIF4EBP1 (eukaryotic translation initiation factor 4E binding protein 1)
- ELAVL1 (ELAV like RNA binding protein 1)
- EPHA2 (EPH receptor A2)
- GFAP (glial fibrillary acidic protein)
- GJA1 (gap junction protein alpha 1)
- GSK3A (glycogen synthase kinase 3 alpha)
- GSK3B (glycogen synthase kinase 3 beta)
- GSTP1 (glutathione S-transferase pi 1)
- GYS1 (glycogen synthase 1)
- IKBKB (inhibitor of nuclear factor kappa B kinase subunit beta)
- JAK1 (Janus kinase 1)
- JUN (Jun proto-oncogene, AP-1 transcription factor subunit)
- KDR (kinase insert domain receptor)
- MAPK1 (mitogen-activated protein kinase 1)
- MAPK14 (mitogen-activated protein kinase 14)
- MAPK3 (mitogen-activated protein kinase 3)
- MAPK8 (mitogen-activated protein kinase 8)
- MAPT (microtubule associated protein tau)
- MTOR (mechanistic target of rapamycin kinase)
- MYC (MYC proto-oncogene, bHLH transcription factor)
- NF2 (NF2, moesin-ezrin-radixin like (MERLIN) tumor suppressor)
- NOS1 (nitric oxide synthase 1)
- NOS3 (nitric oxide synthase 3)
- NREP (neuronal regeneration related protein)
- OLIG2 (oligodendrocyte transcription factor 2)
- PAK1 (p21 (RAC1) activated kinase 1)
- PAK2 (p21 (RAC1) activated kinase 2)
- PDCD6IP (programmed cell death 6 interacting protein)
- PDGFRA (platelet derived growth factor receptor alpha)
- PEA15 (proliferation and apoptosis adaptor protein 15)
- PHF20 (PHD finger protein 20)
- PRKAA1 (protein kinase AMP-activated catalytic subunit alpha 1)
- PRKACA (protein kinase cAMP-activated catalytic subunit alpha)
- PRKCD (protein kinase C delta)
- PRKCE (protein kinase C epsilon)
- PRKCI (protein kinase C iota)
- PTEN (phosphatase and tensin homolog)
- PTK2 (protein tyrosine kinase 2)
- RAF1 (Raf-1 proto-oncogene, serine/threonine kinase)
- RB1 (RB transcriptional corepressor 1)
- RELA (RELA proto-oncogene, NF-kB subunit)
- RPS6 (ribosomal protein S6)
- RPS6KB1 (ribosomal protein S6 kinase B1)
- RPTOR (regulatory associated protein of MTOR complex 1)
- SLC1A2 (solute carrier family 1 member 2)
- SNAP23 (synaptosome associated protein 23)
- SP1 (Sp1 transcription factor)
- SRC (SRC proto-oncogene, non-receptor tyrosine kinase)
- STAT3 (signal transducer and activator of transcription 3)
- TP53 (tumor protein p53)
- TP73 (tumor protein p73)
- TRIP6 (thyroid hormone receptor interactor 6)
- TSC2 (TSC complex subunit 2)
